Gene set: Epimerase deficiency
Species: Homo sapiens
Database: Enrichr library Rare Diseases GeneRIF Gene Lists
Set type: genes associated with a disease
Resource: https://www.ncbi.nlm.nih.gov/gene/about-generif

Genes (19):
ACADM, AGA, ALG9, AMH, CHST14, DSE, FSHB, GALE, GALK1, GALT, GNE, IGF1, MGAT1, NAXE, NOX1, NPC1, PAH, PRDX4, UGT8
